Organism: Homo sapiens
Source: KEA3, Cheng.PPI library
Content: binding partners compiled by Cheng and colleagues

Interacting proteins (5):
CSNK2A1, GFUS, RELA, RPRD1A, SMAD3

Kinase: RIOK2 (RIO kinase 2)
